# ZFAT (zinc finger and AT-hook domain containing)

Organism: Homo sapiens
Source: TFLink, small- and large-scale evidence

Targets (2056):
AAAS, AAK1, AASDH, ABCB8, ABCC10, ABCC3, ABCD3, ABCF2, ABHD11, ABHD16A, ABI1, ABL2, ABLIM1, ABT1, ACAA1, ACAA2, ACAD10, ACAD9, ACAT2, ACKR2, ACOT13, ACOT8, ACP3, ACSL1, ACSM3,
ACSS2, ACTMAP, ACTN1, ACTR10, ACTR1A, ACTR2, ACTR6, ADAR, ADD3, ADGRF4, ADGRG6, ADI1, ADIPOR1, ADISSP, ADPRHL1, ADSL, AFF1, AFMID, AGBL5, AGPAT1, AGR3, AHCTF1, AHCY, AHCYL2, AHRR,
AIDA, AIFM1, AIMP1, AK2, AK3, AK6, AKAP10, AKAP13, AKAP8L, AKIRIN2, AKT1S1, ALAS1, ALCAM, ALDH18A1, ALDH4A1, ALG14, ALG2, ALG5, ALKBH2, ALKBH8, AMACR, AMD1, AMN1, ANAPC15, ANAPC2,
ANAPC5, ANAPC7, ANKMY2, ANKRA2, ANKRD12, ANKRD13C, ANKRD16, ANKRD17, ANKRD31, ANKRD40, ANKRD40CL, ANKRD49, ANKS4B, ANP32E, ANXA1, ANXA2, ANXA4, AP1AR, AP1G1, AP1M1, AP2A1, AP2B1, AP2S1, AP3B1, AP3S1,
AP3S2, APTX, ARAP1, AREL1, ARHGAP11B, ARHGAP26, ARHGAP32, ARHGAP5, ARHGEF1, ARHGEF28, ARHGEF37, ARHGEF7, ARID3A, ARID4A, ARIH1, ARL1, ARL14, ARMC1, ARMC10, ARMC6, ARMC8, ARMH3, ARMH4, ARPC1A, ARRB2,
ARRDC1, ARRDC2, ARSA, ARSK, ASAH1, ASB3, ASNS, ASTE1, ATAD2, ATAD2B, ATF4, ATF6, ATG10, ATG101, ATG12, ATG13, ATG4C, ATG5, ATG7, ATP10B, ATP11A, ATP11C, ATP13A4, ATP5F1A, ATP5F1B,
ATP5MG, ATP6AP1L, ATP6V1D, ATP6V1E1, ATP8A1, ATP9B, AURKAIP1, AUTS2, B3GALNT2, B3GALT5, B3GNT3, B4GAT1, B9D2, BABAM1, BAG6, BAHCC1, BAIAP2L2, BANF1, BANP, BCAR3, BCAS3, BCAT1, BCDIN3D, BCKDHA, BCL2L13,
BCL2L14, BCL2L15, BCL2L2, BCL6, BCLAF1, BECN1, BET1, BET1L, BFSP1, BLOC1S1, BLOC1S3, BLOC1S4, BLOC1S6, BMP2K, BMPR1B, BMS1, BPGM, BPNT1, BRAP, BRCA1, BRD2, BRF2, BRK1, BROX, BRPF1,
BRPF3, BRWD1, BSCL2, BSDC1, BTBD10, BTG1, BTK, BTN3A2, BTNL8, BTRC, BUB1B, BUD31, BZW2, C12orf43, C12orf57, C12orf76, C16orf95, C17orf113, C17orf67, C17orf75, C19orf44, C19orf48P, C1GALT1, C1orf105, C1orf116,
C1orf185, C1orf21, C1orf226, C20orf96, C2CD2L, C4BPB, C4orf36, C5orf34, C6orf141, C6orf62, C8orf44, C9orf72, CAAP1, CACNB2, CACTIN, CACYBP, CALCOCO1, CALM1, CALM2, CALM3, CALR3, CALU, CAMLG, CAND1, CAPN8,
CAPS2, CAPZA2, CARMIL1, CASD1, CASP2, CASP4, CASP7, CASP8, CASP9, CAST, CATSPERB, CBX3, CCAR2, CCDC102B, CCDC107, CCDC124, CCDC125, CCDC126, CCDC146, CCDC159, CCDC163, CCDC174, CCDC191, CCDC192, CCDC196,
CCDC28A, CCDC28A-AS1, CCDC28B, CCDC59, CCDC7, CCDC77, CCDC97, CCL15, CCL15-CCL14, CCNG2, CCNI, CCNJL, CCNT1, CCNYL1, CCPG1, CCT2, CCT3, CD2BP2, CD55, CDADC1, CDC123, CDC23, CDC40, CDC42SE1, CDC7,
CDCA7, CDCA7L, CDH17, CDHR2, CDIN1, CDIPT, CDK12, CDK13, CDK4, CDK5, CDK7, CDKL1, CDKN2C, CENATAC, CENPA, CENPH, CENPL, CENPS, CENPS-CORT, CEP112, CEP120, CEP128, CEP350, CEP41, CEP44,
CEP57, CEP57L1, CETN3, CFAP20, CFAP69, CFAP70, CFAP96, CFDP1, CFLAR, CFTR, CGRRF1, CHAC2, CHCHD3, CHD3, CHD8, CHML, CHMP4B, CHP1, CIC, CISD3, CITED2, CLASP1, CLCN3, CLDN4, CLDN7,
CLDND1, CLHC1, CLIC1, CLIP1, CLN3, CLN6, CLNK, CLPTM1, CLRN3, CLSTN1, CLTA, CLTC, CMSS1, CNBD2, CNNM4, CNOT1, CNOT11, CNOT8, CNTD1, COA3, COA4, COASY, COG3, COL4A2, COMMD6,
COPS2, COPS3, COPS4, COPS5, COPS7A, COPS7B, COQ4, COQ5, COQ7, COX20, COX6A1, COX7A2, COX8A, COXFA4, CPEB2, CPEB4, CPSF2, CPVL, CRADD, CREBL2, CSGALNACT1, CSNK1A1, CSNK1D, CSNK1E, CSNK1G3,
CSPP1, CSTF2T, CTNND1, CTSB, CXCL17, CXCL2, CXCL3, CXCL8, CXXC1, CYB5A, CYB5R4, CYCS, CYP2J2, CYP2R1, CYP4F12, CYP4F3, CYP51A1, CYTIP, CZIB, DAB2IP, DAGLB, DAZAP2, DCAF11, DCAF16, DCAF17,
DCAF6, DCAKD, DCLRE1A, DCLRE1C, DCP1A, DCP2, DCTN4, DCUN1D4, DDA1, DDC, DDOST, DDR1, DDX18, DDX28, DDX41, DDX47, DEDD, DELE1, DENND1B, DEPDC5, DERL3, DET1, DFFA, DHDDS, DHFR,
DHFR2, DHRS7B, DHRS9, DHX16, DHX35, DHX38, DHX8, DIP2C, DKK1, DLAT, DLG2, DMGDH, DMKN, DMTF1, DMXL1, DMXL2, DNAAF10, DNAH7, DNAI7, DNAJB12, DNAJB4, DNAJB6, DNAJC14, DNAJC16, DNAJC2,
DNAJC7, DNM2, DNMBP, DNTTIP2, DOHH, DPAGT1, DPP8, DPP9, DPYSL2, DRC3, DRC9, DSG3, DST, DSTN, DTD1, DTD2, DTL, DTWD1, DTWD2, DUS2, DUS3L, DUSP18, DUSP6, DUT, DXO,
DYNC2H1, DYNLL1, DYNLRB1, DYNLRB2, DZANK1, EAPP, EARS2, EBF1, ECHDC1, ECM2, ECT2, EDC3, EDEM2, EDN1, EEA1, EED, EEF1A1, EEF1AKMT1, EEF1AKMT2, EEF1E1, EEF1E1-BLOC1S5, EFCAB11, EFCAB14, EFCAB5, EFHC1,
EFL1, EFNA1, EGR1, EHD1, EHD4, EHF, EID1, EIF1AD, EIF2AK4, EIF2S1, EIF2S2, EIF3A, EIF3B, EIF3D, EIF3E, EIF4A1, EIF4ENIF1, EIF5A2, ELF1, ELL3, ELMOD3, ELOVL5, ELP3, EMC1, EMC4,
EMC9, EME1, EMG1, EML6, EMP1, EMSY, ENC1, ENOX2, ENSA, EPCAM, EPM2AIP1, EPOR, EPRS1, EPS8, ERAP1, ERAP2, ERCC1, ERCC6L2, ERGIC2, ERH, ERICH1, ESR2, ESRP1, ESYT1, ETF1,
ETFBKMT, ETFRF1, ETV6, EVI5L, EXD1, EXOC4, EXOC7, EXOSC5, EXOSC7, EXOSC8, EYS, F12, F2RL1, FADS2, FAF1, FAM111A, FAM117A, FAM135A, FAM13A, FAM174A, FAM222A, FAM227B, FAM228B, FAM3D, FAM47E,
FAM76B, FAM8A1, FAR2, FARSB, FASTKD4, FBXL12, FBXL13, FBXL17, FBXL19, FBXO15, FBXO24, FBXO38, FBXO45, FBXO8, FBXW11, FCF1, FDFT1, FEM1A, FEM1B, FEN1, FERMT1, FERRY3, FEZ2, FGFR4, FH,
FIGNL1, FLAD1, FNBP4, FOXA1, FOXN3, FOXP2, FOXRED1, FRG1, FRRS1, FUBP1, FUS, FUZ, FXYD3, FZR1, G3BP2, GAB1, GABARAPL1, GABPB1, GABPB2, GABRB1, GADD45B, GALK2, GALM, GANC, GARS1,
GART, GATC, GBA1, GBP3, GCNT3, GDF15, GDF9, GDPD1, GET3, GFM1, GGNBP2, GHITM, GINS1, GIPC2, GJB3, GLCE, GLIPR1L2, GLOD4, GLRA1, GLRX5, GLT8D2, GMDS, GNAI3, GOLGA5, GOLPH3L,
GOLT1B, GOPC, GORAB, GOT1, GPA33, GPATCH2, GPBP1L1, GPN3, GPR108, GPR160, GPSM3, GPX2, GRK6, GSAP, GSK3A, GSK3B, GSPT1, GSTA4, GSTCD, GTF2E1, GTF2H1, GTF3A, GTPBP10, GTPBP3, GUCA2A,
GUCY2C, GULP1, GUSB, GVQW3, GXYLT2, H2AC11, H2AC12, H2AC20, H2AC25, H2AC6, H2AZ1, H2BC12, H2BC13, H2BC15, H2BC17, H2BC21, H2BC26, H2BC4, H2BC5, H3-3A, H3C1, H4C1, H6PD, HADHA, HADHB,
HARBI1, HAUS2, HAVCR2, HAX1, HBP1, HBS1L, HCFC2, HDAC1, HDAC8, HDGF, HDGFL2, HDLBP, HEG1, HELB, HELQ, HEMK2, HEPH, HES1, HEXA, HEXIM1, HEXIM2, HHLA2, HIBADH, HIGD1A, HIGD2A,
HIKESHI, HILPDA, HINT3, HJV, HLA-DMA, HMBOX1, HMG20A, HMGB1, HMGCR, HMGCS1, HMOX1, HMOX2, HNF1A, HNMT, HNRNPA2B1, HNRNPA3, HNRNPAB, HNRNPC, HNRNPD, HNRNPH1, HNRNPL, HNRNPUL1, HNRNPUL2, HNRNPUL2-BSCL2, HOXA6,
HOXA9, HOXB3, HOXB4, HPS5, HRH1, HS3ST1, HSD17B2, HSDL2, HSP90AB1, HSPA1A, HSPA1B, HSPA4, HSPA8, HSPD1, HSPE1, HSPE1-MOB4, HYAL3, HYCC2, IARS1, ICE1, IDH3B, IFI35, IFT74, IFT80, IFT88,
IFTAP, IGF2BP3, IGFL2, IGFL4, IGSF9, IK, IL10RB, IL13RA1, IL23A, ILF3, IMMT, IMP4, IMPA1, IMPDH1, INCENP, ING3, ING4, INO80, INO80E, INTS12, INTS14, INTS8, INTS9, IP6K2, IPO13,
IPO4, IQCH, IREB2, IRF2BP2, IRF6, IRF9, ISG20L2, ISY1, ITFG2, ITGA7, ITGB5, ITK, ITPRID2, IVD, IYD, JADE1, JMY, KAT7, KBTBD2, KBTBD4, KBTBD6, KCNK1, KCTD5, KDM1A, KDM2A,
KDM3A, KDM4B, KDM4C, KDM5A, KDSR, KGD4, KHDC4, KHSRP, KIAA0586, KIAA1217, KIF3A, KLC4, KLF5, KLHDC10, KLHDC2, KLHL7, KMT5A, KMT5C, KNL1, KNTC1, KRT15, KRT8, KRT80, L3MBTL2, LACTB,
LAD1, LAMA2, LAMB3, LAMC2, LAMTOR2, LANCL2, LARP4, LARP7, LARS1, LCA5, LCMT1, LCMT2, LDLRAD4, LEKR1, LEMD2, LETMD1, LGALS8, LGR5, LIMA1, LIMCH1, LIN37, LIN7C, LIPG, LIPT1, LMAN2,
LMAN2L, LMBRD2, LMNA, LMO7, LPAR5, LPAR6, LRBA, LRCH4, LRIF1, LRIG2, LRIG3, LRP10, LRP6, LRPPRC, LRR1, LRRC28, LRRC40, LRRC49, LRRC57, LRRCC1, LSG1, LSM2, LSM5, LSM8, LSR,
LTA4H, LTAP1, LTB4R2, LTBP1, LYRM7, LYSMD1, LYSMD3, LZIC, LZTFL1, M6PR, MACC1, MACROH2A1, MAIP1, MALRD1, MALSU1, MANSC1, MAP3K11, MAP3K13, MAP3K7, MAP3K9, MAP4K3, MAP4K5, MAPDA, MAPKAPK5, MARCHF9,
MARF1, MARS1, MATCAP2, MAU2, MBD6, MBIP, MBP, MBTD1, MCCC1, MCM2, MCM3, MCM3AP, MCRS1, MCTP2, MDC1, MDM2, ME1, ME2, MED11, MED18, MED24, MED4, MED6, MED7, MEF2C,
MET, METTL15, METTL25, METTL25B, METTL8, MFSD6, MGAT2, MGST2, MGST3, MICOS10, MICOS10-NBL1, MIDEAS, MINDY2, MINDY3, MIX23, MKLN1, MLEC, MLF2, MLH1, MLIP, MLLT3, MMACHC, MMADHC, MORF4L2, MPC2,
MPG, MPHOSPH9, MPLKIP, MPND, MPPE1, MPV17, MPZL1, MPZL2, MRE11, MRM3, MROH7, MRPL11, MRPL13, MRPL2, MRPL24, MRPL43, MRPL45, MRPL47, MRPL51, MRPL9, MRPS16, MRPS18C, MRPS23, MRPS27, MRPS28,
MRPS33, MRTFA, MRTO4, MS4A8, MSANTD4, MSH3, MSI2, MSTO1, MT1X, MTARC2, MTBP, MTERF1, MTERF3, MTF2, MTFP1, MTFR2, MTHFS, MTMR11, MTMR2, MTOR, MTRFR, MTRNR2L8, MTUS1, MUC13, MXD3,
MYBPC1, MYH9, MYL11, MYL12A, MYO10, MYO15B, MYO19, MYO9A, MYRFL, MZF1, MZT2B, NAA80, NAALADL2, NAGK, NAIF1, NAPA, NAPEPLD, NAT1, NAT10, NAXE, NBN, NCAPD2, NCAPG, NCEH1, NCOA7,
NDUFA11, NDUFA2, NDUFA6, NDUFA9, NDUFAF1, NDUFAF4, NDUFB1, NDUFB4, NDUFB5, NDUFS3, NDUFS7, NEDD4, NEK10, NEK4, NEK8, NEK9, NFE2L1, NFE2L2, NFIB, NFKB1, NFKBIZ, NFXL1, NFYC, NGDN, NHLRC2,
NHLRC3, NIF3L1, NKAPD1, NKIRAS1, NKTR, NLN, NME1, NME2, NMNAT1, NMRAL1, NMT1, NOA1, NOL11, NOLC1, NOP10, NOP16, NOSTRIN, NOX1, NPTN, NR1D1, NR5A2, NRBF2, NRL, NRN1, NRP1,
NRXN3, NSMAF, NSUN3, NSUN4, NUCKS1, NUDCD3, NUDT3, NUDT5, NUF2, NUFIP2, NUP153, NUP155, NUP214, NUP37, NUP42, NUP54, NUP98, NUSAP1, NUTM1, NWD1, NXN, NXPE2, NXT2, OAS1, OASL,
OAZ3, ODAD3, ODR4, OGA, OPA1, ORMDL2, ORMDL3, OS9, OSBP, OSGEPL1, OTUD4, OTX1, OXSR1, P4HB, PA2G4, PAAF1, PAN2, PANK1, PANK3, PARPBP, PCBD2, PCBP1, PCBP2, PCCB, PCDH1,
PCK1, PCLAF, PCNP, PCNX1, PCNX3, PCNX4, PDAP1, PDCD10, PDCD6, PDCD6IP, PDCD7, PDCL, PDE12, PDE4D, PDE6D, PDHX, PEAK1, PECR, PEF1, PER1, PET100, PEX12, PEX39, PFAS, PFDN1,
PFKFB2, PFKM, PGAP2, PGGT1B, PGRMC2, PHACTR4, PHAF1, PHB2, PHF12, PHF14, PHKB, PHLPP1, PHTF2, PHYKPL, PI3, PI4KB, PIDD1, PIGB, PIGBOS1, PIGC, PIGL, PIGS, PIGW, PIH1D1, PIH1D2,
PIK3C2B, PIK3R1, PIK3R3, PIM1, PIP5K1B, PIPOX, PISD, PITPNM1, PIWIL2, PJA2, PKM, PKP2, PLA2G4A, PLAAT4, PLAC8, PLAU, PLBD1, PLCB1, PLEK2, PLGRKT, PLK2, PLOD3, PLS1, PLSCR4, PMEL,
PNISR, PNO1, PNPLA4, POC1B, POC1B-GALNT4, POFUT3, POLDIP3, POLG, POLQ, POLR1A, POLR1C, POLR1F, POLR1G, POLR1H, POLR2A, POLR2B, POLR2H, POLR2K, POLR3F, POLR3G, POM121, POMP, POU2AF1, POU2F1, PPA1,
PPFIBP1, PPFIBP2, PPIH, PPIL2, PPIL3, PPM1K, PPOX, PPP1CB, PPP1R12A, PPP1R12B, PPP1R13L, PPP1R1B, PPP1R37, PPP2R2A, PPP2R5B, PPP2R5C, PPP4R3A, PPRC1, PRCC, PRELID2, PRH1, PRKCI, PRKCSH, PRLR, PRMT1,
PRMT5, PRMT9, PRORP, PROSER1, PRP4K, PRPF31, PRPF40B, PRPF6, PRPSAP1, PRR13, PRR4, PRR5L, PRR7, PSEN1, PSMA3, PSMA5, PSMB1, PSMB6, PSMB7, PSMC2, PSMC3, PSMC4, PSMD3, PSMD5, PSME1,
PSME3, PSMG3, PSPC1, PTCD2, PTCD3, PTDSS1, PTEN, PTGES3, PTK2B, PTMA, PTPN11, PTPRK, PTPRO, PUM3, PURB, PUS7L, PWP1, PXMP2, PYGL, PYROXD1, QTRT1, QTRT2, R3HDM1, RAB10, RAB11B,
RAB21, RAB23, RAB25, RAB27A, RAB2B, RAB3D, RAB5B, RAB5IF, RABEPK, RABGGTB, RABIF, RABL3, RACGAP1, RACK1, RAD1, RAD17, RAD18, RAD51, RAD51AP1, RAD51B, RAD52, RAD54B, RAD54L, RAF1, RANBP10,
RANBP2, RARS1, RASA1, RASSF6, RBBP4, RBBP5, RBBP8, RBBP9, RBCK1, RBFOX2, RBM15, RBM22, RBM26, RBM39, RBM4, RBM42, RBM47, RBM4B, RBM8A, RCC1, RECQL, REEP3, REPIN1, REV3L, REXO1,
RFFL, RFWD3, RFX1, RGMB, RGS20, RGS5, RGS9, RHBDD1, RHBDF1, RHOBTB3, RIC8A, RIMKLB, RIN2, RIOK1, RNASEH2A, RNASEK, RNASEK-C17orf49, RND3, RNF11, RNF111, RNF145, RNF167, RNF19A, RNF216, RNF34,
RNF38, RNF43, RNF5, RNF7, RNPC3, RNPEP, RNPS1, ROCK2, RPF2, RPL11, RPL15, RPL17, RPL17-C18orf32, RPL18A, RPL19, RPL22L1, RPL23, RPL27, RPL31, RPL35A, RPL36A, RPL36AL, RPL37, RPL37A, RPL39L,
RPL41, RPL5, RPL6, RPL7L1, RPLP1, RPLP2, RPP40, RPS10, RPS10-NUDT3, RPS12, RPS13, RPS14, RPS15A, RPS16, RPS17, RPS18, RPS19, RPS2, RPS20, RPS23, RPS26, RPS27A, RPS27L, RPS29, RPS3,
RPS6, RPS6KB1, RPS6KB2, RPS9, RPSA, RPTOR, RPUSD3, RSBN1L, RSL24D1, RSRC2, RTCA, RTF1, RTRAF, S100A11, S100A14, S100A2, S100PBP, SAMD13, SAP130, SARNP, SART1, SART3, SBNO1, SCAF11, SCAMP3,
SCAND1, SCAPER, SCNM1, SCO2, SCOC, SCP2, SCUBE2, SCYL3, SDCCAG8, SDF2, SDR39U1, SEC14L5, SEC16B, SEC23B, SEC24C, SEC24D, SEC31A, SEC61B, SEC61G, SEC62, SECISBP2, SELENOH, SELENOP, SEMA3C, SEMA4B,
SENP1, SEPSECS, SEPTIN2, SERPINB1, SERPINI1, SESN1, SET, SETD1A, SETD5, SETD6, SETD9, SF3B5, SFI1, SFN, SFPQ, SFSWAP, SGK2, SGMS2, SGO1, SGO2, SGTB, SH2D6, SH3BGRL2, SH3BGRL3, SH3BP5L,
SHC4, SHLD3, SHMT2, SHOC1, SIAH2, SIRT4, SKAP2, SKIC3, SKIDA1, SKP1, SKP2, SLC11A2, SLC12A9, SLC17A1, SLC17A5, SLC18B1, SLC22A4, SLC22A5, SLC24A1, SLC25A11, SLC25A12, SLC25A14, SLC25A25, SLC25A36, SLC25A42,
SLC25A45, SLC25A53, SLC27A5, SLC30A10, SLC30A5, SLC35E3, SLC38A10, SLC38A11, SLC38A2, SLC39A10, SLC39A9, SLC4A1AP, SLC4A2, SLC71A1, SLC7A6, SLC9A1, SLCO2B1, SLCO5A1, SMAD7, SMAGP, SMARCE1, SMC2, SMC4, SMCR8, SMG8,
SMIM15, SMIM26, SMIM31, SMPD4, SMTN, SNAP23, SNAPC5, SNRNP27, SNRNP35, SNRPA, SNRPA1, SNRPB, SNRPD1, SNRPE, SNRPG, SNX1, SNX14, SNX15, SNX8, SOD2, SON, SOS1, SP1, SP110, SP2,
SP3, SP4, SPA17, SPAG9, SPATA12, SPATA17, SPATS2L, SPC25, SPDL1, SPINK5, SPINK6, SPNS1, SPPL2A, SPRED1, SPRED2, SPRY4, SPRYD4, SPTLC3, SPTY2D1, SRGAP3, SRI, SRP54, SRPRA, SRR, SRRM1,
SRRT, SRSF10, SRSF11, SRSF3, SS18, SSBP1, SSNA1, SSPN, ST3GAL4, STAM, STAMBP, STAP2, STARD10, STARD13, STARD4, STAU1, STEAP2, STIL, STIP1, STK11IP, STK3, STK40, STMP1, STOML2, STRADA,
STRN3, STT3B, STX10, STX3, SUCLA2, SUCLG1, SUDS3, SUGCT, SUGP1, SUGP2, SULT1B1, SULT1C2, SUMF2, SUN1, SUOX, SUPT16H, SUPT4H1, SUPT5H, SUPT6H, SUPT7L, SUPV3L1, SWSAP1, SYN2, SYNGR4, SYNJ2BP,
SYNJ2BP-COX16, SYNPR, SYTL5, SYVN1, TACC1, TAF11, TAF12, TAF15, TAF2, TAF9, TAFA2, TANK, TAOK1, TAPT1, TARDBP, TARS1, TARS2, TAS2R14, TBC1D1, TBC1D10B, TBC1D15, TBC1D16, TBC1D17, TBC1D20, TBC1D23,
TBC1D32, TBC1D5, TBCE, TBCK, TBK1, TBL1XR1, TBP, TBPL1, TBX3, TCEANC2, TCF12, TCF7L2, TCP11L2, TDP1, TDP2, TDRD3, TEC, TEDC1, TENT2, TERF2, TESK2, TFPT, TGFBR2, TGIF1, THADA,
THAP10, THAP12, THAP8, THAP9, THOC7, THRAP3, THUMPD3, TIGD4, TIMELESS, TIMM13, TIMM21, TIMM22, TIMM50, TIMM9, TINAGL1, TJP2, TK1, TLCD1, TLCD4, TLDC2, TLE3, TLE4, TM2D1, TM4SF1, TM4SF4,
TM7SF3, TM9SF2, TM9SF3, TMC1, TMCC1, TMEM106B, TMEM116, TMEM123, TMEM126B, TMEM143, TMEM183A, TMEM205, TMEM209, TMEM230, TMEM238L, TMEM245, TMEM248, TMEM259, TMEM260, TMEM33, TMEM38B, TMEM59, TMEM62, TMEM69, TMEM87A,
TMEM94, TMF1, TMOD1, TMOD3, TMPRSS4, TMX3, TNFAIP8, TNPO1, TNPO3, TNRC18, TNRC6B, TOB2, TOM1L2, TOMM40, TOMM40L, TOP1, TOP2A, TOP3A, TOR1AIP1, TOX4, TP53, TPD52, TPD52L1, TPK1, TPM1,
TPR, TPRA1, TPRG1, TPRKB, TRABD2A, TRAF7, TRANK1, TRAPPC13, TRAPPC6A, TRBV30, TRIAP1, TRIM15, TRIM23, TRIM31, TRIM39, TRIM4, TRIM40, TRIM41, TRIM69, TRIP10, TRIP4, TRMO, TRMT10C, TRMT11, TRMT61B,
TRNAU1AP, TROAP, TSACC, TSFM, TSGA10, TSLIG2, TSNAXIP1, TSPAN1, TSPAN12, TSPAN15, TSPAN8, TSPO, TTBK2, TTC1, TTC3, TTC32, TTC33, TTC9C, TTI2, TUBA1B, TUBD1, TUFT1, TUT1, TWNK, TXK,
TXNL4B, TYW1, TYW5, U2AF2, UACA, UBAP2L, UBB, UBC, UBE2D2, UBE2D3, UBE4A, UBFD1, UBQLN1, UBQLN4, UBR2, UBR4, UCHL3, UCP2, UEVLD, UFC1, UFM1, UFSP2, UGP2, UIMC1, ULK4,
UQCC1, UQCC6, UQCRQ, USO1, USP15, USP3, USP30, USP32, USP34, USP42, USP43, USP48, USP53, USP54, USPL1, UTP11, UTP15, UTP18, UTP20, UTP3, UTRN, VAMP4, VCPIP1, VGLL3, VGLL4,
VIL1, VILL, VKORC1, VMA22, VMAC, VMP1, VPS13B, VPS28, VPS33B, VPS4B, VPS50, VPS52, VPS72, VRK3, VSNL1, VSTM5, VTA1, WASF1, WASF2, WBP1, WBP2, WBP4, WDR11, WDR31, WDR37,
WDR48, WDR53, WDR55, WDR62, WDR70, WDR74, WDR75, WDR83, WDR83OS, WDR89, WDR91, WHR1, WLS, WNK1, WRAP53, WSB2, XAB2, XPNPEP1, XPO1, YAE1, YAP1, YARS1, YBEY, YBX1, YIPF1,
YIPF3, YIPF4, YIPF5, YJU2, YJU2B, YLPM1, YOD1, YTHDC2, YWHAZ, ZBED3, ZBED8, ZBTB10, ZBTB2, ZBTB35, ZBTB4, ZBTB41, ZC3H10, ZC3H14, ZC3H15, ZC3H8, ZC3HAV1, ZCCHC9, ZDHHC1, ZDHHC12, ZFAND5,
ZFAND6, ZFP62, ZFYVE16, ZFYVE26, ZGRF1, ZKSCAN5, ZMAT2, ZMPSTE24, ZMYND8, ZNF106, ZNF133, ZNF143, ZNF165, ZNF169, ZNF189, ZNF207, ZNF215, ZNF217, ZNF281, ZNF34, ZNF346, ZNF384, ZNF391, ZNF394, ZNF410,
ZNF444, ZNF473, ZNF500, ZNF503, ZNF518A, ZNF584, ZNF593, ZNF600, ZNF608, ZNF609, ZNF627, ZNF646, ZNF668, ZNF684, ZNF687, ZNF695, ZNF770, ZNF775, ZNF785, ZNF79, ZNFX1, ZNHIT1, ZNHIT2, ZNHIT6, ZRANB2,
ZRANB3, ZSCAN26, ZSCAN31, ZSWIM3, ZWILCH, ZZZ3
